Organism: Mus musculus
Source: miEAA, miRWalk Pathways mature

microRNAs (18):
mmu-miR-362-5p, mmu-miR-340-5p, mmu-miR-425-5p, mmu-miR-149-5p, mmu-miR-27a-3p, mmu-miR-7b-5p, mmu-miR-15a-5p, mmu-miR-301b-3p, mmu-miR-19b-3p, mmu-miR-148a-3p, mmu-miR-29a-3p, mmu-miR-124-3p, mmu-miR-26a-5p, mmu-miR-34b-5p, mmu-miR-541-5p, mmu-miR-17-5p, mmu-miR-24-3p, mmu-miR-29b-3p

microRNA set: mmu00270 Cysteine and methionine metabolism
